THAP12 (Homo sapiens): relations recorded in MSigDB transcription factor motif sets

THAP12 has its expression controlled by HNF1A; LEF1; NRF1; POU2F1; TCF4.